Compound: JWH-015
Species: Homo sapiens
Database: DSigDB
Evidence: ChEMBL activity

Targets (3):
- CYP2C19 (cytochrome P450 family 2 subfamily C member 19): AC50 10000.0 nM; Potency 10000.0 nM
- TSHR (thyroid stimulating hormone receptor): Potency 12589.3 nM
- CYP1A2 (cytochrome P450 family 1 subfamily A member 2): AC50 1995.26 nM
